beta-tubulin binding
Schizosaccharomyces pombe, Gene Ontology annotations

Binding to the microtubule constituent protein beta-tubulin.

Identifier: GO:0048487
Synonyms: beta tubulin binding
Parent terms: is a tubulin binding
Aspect: molecular function
Evidence codes: IBA biological aspect of ancestor; IEA electronic annotation

Genes annotated directly (2):
- alp1 (tubulin-specific chaperone cofactor D Alp1): enables, IEA; IBA
- alp31 (tubulin-specific chaperone cofactor A Alp31): enables, IEA
